Set: regulation of oviposition (GO:0046662)
Species: Drosophila melanogaster
Database: FlyEnrichr library GO Biological Process GeneRIF Predicted zscore
Set type: genes predicted for the term from their co-expression with genes already linked to it

Genes (27):
Wnt5, Gug, S, ADD1, EcR, chm, Ptp69D, Fs(2)Ket, PlexB, RhoGAPp190, mahe, DCP2, fs(1)h, Psi, chif, Set8, Acn, CtBP, Ino80, chn, brat, psq, jing, AGO1, Pc,
Utx, fz
